GO term: protein kinase binding
Species: Candida albicans SC5314
Database: Gene Ontology annotations
Description: Binding to a protein kinase, any enzyme that catalyzes the transfer of a phosphate group, usually from ATP, to a protein substrate.
Identifier: GO:0019901
Parent terms: is a kinase binding
Child terms with annotated genes: protein kinase C binding (1); protein kinase A catalytic subunit binding (1); protein histidine kinase binding (1)
Aspect: molecular function
Evidence codes: IBA biological aspect of ancestor; IEA electronic annotation

Genes annotated directly: enables, IEA (8):
- CAALFM_C302720WA (uncharacterized protein)
- CDC37 (Cdc37p)
- CLG1 (Clg1p)
- PCL1 (Pcl1p)
- PCL2 (cyclin)
- PCL5 (Pcl5p)
- PCL7 (Pcl7p)
- PHO80

Genes annotated directly: enables, IBA (14):
- KIS1 (Kis1p)
- CDC42 (Rho family GTPase)
- CAALFM_C101930WA (uncharacterized protein)
- RHO3 (Rho family GTPase)
- RHO2 (Rho family GTPase)
- RAC1 (Rho family GTPase)
- ATG11
- CKS1 (cyclin-dependent protein kinase regulatory subunit)
- KIS2 (Kis2p)
- CRL1 (Rho family GTPase)
- MDG1 (Mdg1p)
- CAALFM_C112150CA (uncharacterized protein)
- RHO1 (Rho family GTPase)
- SNF4 (AMP-activated serine/threonine-protein kinase regulatory subunit)

Further genes annotated to more specific terms (3):
ASC1, YPD1, BCY1
